ZNF324B (zinc finger protein 324B)
Homo sapiens, ChEA3 tissue library, all tissues

Content: genes co-expressed with the factor in samples of this tissue

Co-expressed genes (300):
RPRML, PRDM13, CHST13, ZNF628, CTC-209L16.1, TMEM121, ZFP41, RP11-1012A1.4, SLC38A10, NCLN, GPR150, RAB40C, RRP1, OR7E117P, AC127070.1, ME3, POLRMT, ZNF256, ANGPTL6, WDR24, RP11-91P24.3, CDC37, IL37, IRF2BP1, SART1,
TMEM129, ATG4D, RNPS1, RBM42, DHX37, THOP1, ENTPD7, TMEM240, MYBBP1A, CIZ1, MEN1, OR7E125P, RNF40, ZNF646, U2AF2, RP11-46I8.1, RACK1, MUS81, ELAC2, HAGHL, CLUH, NT5M, NUP188, PPP6R1, MBD3,
NOL6, ARHGDIA, HSF1, ZNHIT2, RP11-312A15.3, CYC1, SLC25A10, ANAPC2, POLD1, FAM86EP, TAOK2, ATAD3A, REXO1, RP13-140E4.1, PES1, ARL6IP4, DOHH, CXXC1, MCM2, ARHGEF18, FAAP100, PHRF1, EIF3B, RTEL1-TNFRSF6B, EIF4G1,
AC004980.7, FARSA, PRMT1, CENPB, PFKL, GCN1, SDHAF1, INCENP, PRKD2, EEF2, NACC1, IL17RC, SAPCD2, KAT2A, LONP1, CTU2, PSMD3, RAB35, TIGD5, RECQL4, GEMIN4, LRRC45, MEPCE, RAC3, GTPBP6,
UBTF, TRAP1, DCAF15, AVP, TBC1D2, UBL4A, GPS1, DPM2, SF3A2, SCAND1, TEX22, RPUSD1, IRAK1, ADRM1, NOP16, AMDHD2, LRRC14, KLF16, SLC66A1, SENP3, TSSK5P, E4F1, HNRNPL, THAP4, SMARCD2,
PRPF19, AKAP8L, MAZ, MAN1B1, JMJD8, H2AX, KIAA2013, KEAP1, SYMPK, MTA2, SNAPC4, CSNK1D, INPP5E, DUS1L, ISOC2, DDB1, SMG5, RBM10, SCAF1, TSSC4, RPS15AP27, RESP18, MOGS, B4GALT2, FBXL19,
PRRC2A, INPPL1, CTU1, ZNF653, SBF1, OTUD7A, AKT1S1, HPS6, BLTP2, IMPDH1, DDX54, MED16, HOXA9, NT5C, RAVER1, MTHFSD, FIZ1, KDM5C, NOC2L, E2F1, TMEM250, SGTA, RANGAP1, RIMBP3, CDT1,
SUPT5H, TRIM28, PEX10, FZR1, TEDC2, RBM14, USP5, NDOR1, KAZALD1, PPAN, MRPL4, TOMM40, IDI2, CHTF18, AKR7A2, PPIL2, TMEM259, IFFO1, RP11-1084A12.1, UPF1, DUS3L, ATP13A1, FAM168B, RTEL1, PIEZO1,
LRFN4, RPGR, LMNB2, PTBP1, ALYREF, ADAM15, INTS5, TONSL, CPTP, PXMP2, CORO1B, LRWD1, MCRIP2, TRMT2A, ZNF768, VN1R85P, CHERP, MLST8, LRRC41, CCAR2, KRT17P8, RAI1, MCM3AP, HNRNPUL1, NUP210,
FFAR2, GNL3L, SLC4A2, TRMT61A, ZNF865, INTS1, STUB1, OGFR, HCFC1, NTN3, CHPF2, DMPK, RP11-864I4.1, AJM1, AKT1, AP5Z1, IGLV5-52, LRRC59, TELO2, NUP62, SELENON, REXO4, HES5, PWP2, CNOT3,
OR6L2P, CH507-9B2.5, VPS4A, DDRGK1, AP2M1, CCDC71, SLC25A6, RIMBP3B, CAPN15, CCDC97, PYGO2, CLDN15, RP11-12J10.3, PPP1CA, PGAM5, ZNF8-ERVK3-1, FSCN2, LTB4R2, RP3-472M2.2, USP21, WDR81, PPP1R14B, HPDL, SLC33A2, ACP4,
ARFGAP2, SLC39A3, SRRT, NOP9, ZNF324, REPIN1, H3C15, H3C14, GRK6, URB1, KHSRP, HASPIN, SNRPA, ZFP57, NAP1L4, PPAN-P2RY11, GRWD1, ZBTB12, GPAA1, RAB11FIP3, ZNF777, TAF6L, GLI4, POLRMTP1, RCE1
